ZNF292 (zinc finger protein 292)
Homo sapiens, TransmiR v3, ChIP-seq

Level 1: binding at a predicted promoter (1):
hsa-mir-12136
